# phosphatidic acid binding

Organism: Aspergillus nidulans FGSC A4
Source: Gene Ontology annotations
Aspect: molecular function
Evidence codes: IEA electronic annotation

Binding to phosphatidic acid, any of a class of glycerol phosphate in which both the remaining hydroxyl groups of the glycerol moiety are esterified with fatty acids.

Genes annotated directly (1):
- ANIA_01093 (dynamin-related GTPase MGM1): enables, IEA

Identifier: GO:0070300
Synonyms: phosphatidate binding
Parent terms: is a phospholipid binding; is a anion binding
